Organism: Homo sapiens
Source: Enrichr library Orphanet Augmented 2021
Set type: genes associated with a disease
Resource: http://www.orphadata.org/

Genes (108):
A1CF, ABCC8, AC009014, ACTL6B, AKAIN1, ALDOB, AMBP, ANKS4B, APPL1, AQP12B, BLK, BNIP5, C2orf72, CACNA1D, CASR, CDHR2, CDHR5, CDX2, CEL, CELA3A, CELF3, CFC1, CHDH, CHGA, CHGB,
CLRN3, CPA1, CPLX2, CRYBA2, DDC, EPHA10, EPS8L3, F11, FABP1, FEV, FOXA2, FOXA3, GAD2, GAL3ST1, GC, GCG, GCK, GJB1, GPR119, GPR142, GPR148, HABP2, HNF1A, HNF1B, HNF4A,
INS, INSM1, ISX, KCNH6, KCNJ11, KCNK16, KIF12, KLF11, MCF2L, MLXIPL, MUC3A, MYT1, NEUROD1, NOL4, NPC1L1, NR0B2, NR1H4, ONECUT2, PAH, PAX4, PDX1, PNLIP, PNLIPRP2, PPY, PROX1,
PRSS1, REG1A, REG1B, REG3A, REG3G, RFX6, RIMBP2, RIMKLA, RNF186, SCGN, SCTR, SERPINA4, SGK2, SLC17A4, SLC2A2, SLC39A5, SOWAHA, SPINK1, SST, ST8SIA3, SYT13, TM4SF4, TM4SF5, TOX3, TTBK1,
TTR, UCN3, UGT2A3, UGT2B15, USH1C, VIL1, VWA5B2, WNK2

Set: MODY ORPHA:552
